AMPKA1/Prkaa1
Rattus norvegicus, PTMsigDB

Category: kinase substrate sites curated by PhosphoSitePlus

Substrates and sites (9):
- Acaca (acetyl-CoA carboxylase alpha): S1215; S79; S1200
- Cldn4 (claudin 4): S199
- Dnm1l (dynamin 1-like): S656
- Nos3 (nitric oxide synthase 3): S1176; T494
- Pfkfb2 (6-phosphofructo-2-kinase/fructose-2,6-biphosphatase 2): S469
- Prkaa1 (protein kinase AMP-activated catalytic subunit alpha 1): T183; S496; T269
- Prkab1 (protein kinase AMP-activated non-catalytic subunit beta 1): S24; S96; S25; S182; S101; S108
- Sqstm1 (sequestosome 1): S293
- Tnni3 (troponin I3, cardiac type): S151
